Organism: Mus musculus
Source: miEAA, GO Annotations indirect mature

microRNAs (97):
mmu-let-7b-5p, mmu-let-7e-5p, mmu-miR-106a-5p, mmu-miR-1192, mmu-miR-124-3p, mmu-miR-129-5p, mmu-miR-133a-3p, mmu-miR-135a-5p, mmu-miR-138-5p, mmu-miR-146b-5p, mmu-miR-148a-3p, mmu-miR-149-5p, mmu-miR-155-5p, mmu-miR-15a-5p, mmu-miR-16-5p, mmu-miR-17-5p, mmu-miR-181a-5p, mmu-miR-182-5p, mmu-miR-18a-5p, mmu-miR-195a-5p, mmu-miR-1968-5p, mmu-miR-199a-5p, mmu-miR-19b-3p, mmu-miR-1a-3p, mmu-miR-1b-5p,
mmu-miR-200a-3p, mmu-miR-200b-3p, mmu-miR-201-5p, mmu-miR-203-3p, mmu-miR-204-5p, mmu-miR-205-5p, mmu-miR-206-3p, mmu-miR-20a-5p, mmu-miR-212-5p, mmu-miR-217-5p, mmu-miR-22-3p, mmu-miR-222-3p, mmu-miR-223-3p, mmu-miR-27a-3p, mmu-miR-27b-3p, mmu-miR-296-3p, mmu-miR-297a-5p, mmu-miR-298-5p, mmu-miR-29a-3p, mmu-miR-29b-3p, mmu-miR-301b-3p, mmu-miR-3065-5p, mmu-miR-3090-5p, mmu-miR-3093-5p, mmu-miR-3097-5p,
mmu-miR-30e-5p, mmu-miR-3102-5p, mmu-miR-3108-5p, mmu-miR-324-3p, mmu-miR-329-3p, mmu-miR-335-3p, mmu-miR-337-3p, mmu-miR-338-5p, mmu-miR-340-5p, mmu-miR-344-3p, mmu-miR-346-3p, mmu-miR-34a-5p, mmu-miR-362-3p, mmu-miR-362-5p, mmu-miR-425-5p, mmu-miR-466b-3p, mmu-miR-466c-3p, mmu-miR-466d-5p, mmu-miR-466f-3p, mmu-miR-466i-3p, mmu-miR-466i-5p, mmu-miR-466k, mmu-miR-466l-5p, mmu-miR-466m-3p, mmu-miR-466o-3p,
mmu-miR-466p-3p, mmu-miR-466q, mmu-miR-467f, mmu-miR-494-3p, mmu-miR-495-3p, mmu-miR-541-5p, mmu-miR-5627-5p, mmu-miR-669c-3p, mmu-miR-669c-5p, mmu-miR-669f-3p, mmu-miR-669n, mmu-miR-672-5p, mmu-miR-673-5p, mmu-miR-694, mmu-miR-7017-5p, mmu-miR-706, mmu-miR-709, mmu-miR-758-3p, mmu-miR-7a-5p, mmu-miR-7b-5p, mmu-miR-872-5p, mmu-miR-9-5p

microRNA set: cellular response to amyloid-beta (GO:1904646)
